# RO0281601-001

Organism: Homo sapiens
Source: Probes & Drugs

Targets (35):
- CSNK2A2 (casein kinase 2 alpha 2): inhibitor; biochemical pActivity 6.08
- CAMK1G (calcium/calmodulin dependent protein kinase IG): inhibitor; biochemical pActivity 5.77
- MELK (maternal embryonic leucine zipper kinase): inhibitor; biochemical pActivity 5.68
- JAK1 (Janus kinase 1): inhibitor; biochemical pActivity 6.28
- TNIK (TRAF2 and NCK interacting kinase): inhibitor; biochemical pActivity 5.66
- MAP4K1 (mitogen-activated protein kinase kinase kinase kinase 1): inhibitor; biochemical pActivity 6.06
- GAK (cyclin G associated kinase): inhibitor; biochemical pActivity 5.91
- RET (ret proto-oncogene): inhibitor; biochemical pActivity 6.2
- SIK2 (salt inducible kinase 2): inhibitor; biochemical pActivity 5.96
- CDK16 (cyclin dependent kinase 16): inhibitor; biochemical pActivity 6.76
- AAK1 (AP2 associated kinase 1): inhibitor; biochemical pActivity 7.09
- ACOX1 (acyl-CoA oxidase 1): inhibitor; biochemical pActivity 5.94
- CDK2 (cyclin dependent kinase 2): biochemical pActivity 8.4
- MAPK9 (mitogen-activated protein kinase 9): inhibitor; biochemical pActivity 5.88
- PAK4 (p21 (RAC1) activated kinase 4): inhibitor; biochemical pActivity 6.0
- STK3 (serine/threonine kinase 3): inhibitor; biochemical pActivity 5.78
- CDKL5 (cyclin dependent kinase like 5): inhibitor; biochemical pActivity 8.03
- NUAK1 (NUAK family kinase 1): inhibitor; biochemical pActivity 7.64
- STK16 (serine/threonine kinase 16): inhibitor; biochemical pActivity 5.93
- GSK3B (glycogen synthase kinase 3 beta): inhibitor; biochemical pActivity 6.14
- CCNE1 (cyclin E1): biochemical pActivity 8.4
- MARK4 (microtubule affinity regulating kinase 4): inhibitor; biochemical pActivity 5.86
- CDK6 (cyclin dependent kinase 6): inhibitor; biochemical pActivity 5.74
- LATS1 (large tumor suppressor kinase 1): inhibitor; biochemical pActivity 6.4
- MARK3 (microtubule affinity regulating kinase 3): inhibitor; biochemical pActivity 5.64
- CDK17 (cyclin dependent kinase 17): inhibitor; biochemical pActivity 6.08
- RPS6KA4 (ribosomal protein S6 kinase A4): inhibitor; biochemical pActivity 6.16
- BMP2K (BMP2 inducible kinase): inhibitor; biochemical pActivity 7.43
- CSNK2A1 (casein kinase 2 alpha 1): inhibitor; biochemical pActivity 5.84
- FLT3 (fms related receptor tyrosine kinase 3): inhibitor; biochemical pActivity 6.98
- MYLK3 (myosin light chain kinase 3): inhibitor; biochemical pActivity 6.92
- GSK3A (glycogen synthase kinase 3 alpha): inhibitor; biochemical pActivity 6.27
- CSNK2A3 (casein kinase 2 alpha 3): inhibitor; biochemical pActivity 5.84
- CCNE2 (cyclin E2): biochemical pActivity 8.4
- STK11 (serine/threonine kinase 11): inhibitor; biochemical pActivity 5.71
